Relations of Saccharomyces cerevisiae PEX6 in curated interaction databases, through Pathway Commons

PEX6 interacts with LSM8 (IntAct/BioGRID) [PMID 10900456]; PEX1 (IntAct/BioGRID) [PMID 11283351, 15634331, 16007078, 16911527, 18719252, 22500805 and 7 more]; PEX10 (IntAct/BioGRID) [PMID 16911527]; PEX12 (BioGRID) [PMID 26842748]; PEX13 (IntAct/BioGRID) [PMID 16911527, 26842748]; PEX14 (IntAct/BioGRID) [PMID 16911527, 18467557, 26842748, 29321502]; PEX5 (IntAct/BioGRID) [PMID 16007078, 16911527, 26842748, 29321502].
PEX6 is in a complex with PEX1 (IntAct) [PMID 14681455, 20079383, 22500805].